# mitochondrial S-adenosyl-L-methionine transmembrane transport

Organism: Bos taurus
Source: Gene Ontology annotations
Aspect: biological process
Evidence codes: ISS sequence or structural similarity

The process in which S-adenosyl-L-methionine is transported across a mitochondrial membrane, into or out of the mitochondrion.

Genes annotated directly (1):
- SLC25A26 (solute carrier family 25 member 26): involved in, ISS

Identifier: GO:1990543
Parent terms: is a S-adenosyl-L-methionine transmembrane transport
